Kidney-nk cell
Homo sapiens, Harmonizome dataset Tabula Sapiens Gene-Cell Associations

nk cell from kidney associated with CL_0000623 (Tabula Sapiens)

Set type: cell type
Association: gene-cell type associations by differential expression of gene across cell types
Measurement: gene expression by RNA-seq

Genes (100):
LAIR2, SH2D1B, FGFBP2, MLC1, KLRD1, KLRF1, NMUR1, GNLY, NKG7, TBX21, GZMB, SAMD3, FCRL6, PTGDR, ARK2C, CX3CR1, CEP78, FASLG, GZMA, CD247, NCR1, S1PR5, KLRC1, YPEL1, GRIK4,
IL2RB, SLFN12L, PRR5L, HEATR9, MCTP2, GOLGA8Q, PYHIN1, GSAP, MYBL1, UCP3, CTSW, FBXO43, TXK, TMIGD2, UTS2, CEMP1, COLQ, DTHD1, PTPN4, HSH2D, SBK1, NME8, ZAP70, TTC16, CD244,
ADGRG5, DEFB118, ITGAL, CD226, SPON2, CCL5, EOMES, GBP5, CLIC3, SLFN13, TTC38, ADGRG1, ABCA2, NCR3, GK5, NCAM1, IL18RAP, CD38, PIF1, ADAM8, TTN, NLRC3, PRPS2, ENO3, ATM,
ASCL2, POPDC2, TPM1, CCL3, TSPAN32, CHST2, USP28, PEBP4, HACD1, MMP11, CACNA2D2, ASPM, NREP, CCDC28B, HBA2, LPCAT1, MYOM1, CCNJL, CST7, NRL, HBA1, PDE6A, MYLK3, AMY2B, MLLT11
